protein K11-linked deubiquitination
Rattus norvegicus, Gene Ontology annotations

A protein deubiquitination process in which a K11-linked ubiquitin chain, i.e. a polymer of ubiquitin formed by linkages between lysine residues at position 11 of the ubiquitin monomers, is removed from a protein.

Identifier: GO:0035871
Synonyms: protein K11-linked deubiquitinylation; protein K11-linked deubiquitylation
Parent terms: is a protein deubiquitination
Aspect: biological process
Evidence codes: IEA electronic annotation; ISO sequence orthology; ISS sequence or structural similarity

Genes annotated directly (6):
- Otud3 (OTU deubiquitinase 3): acts upstream of or within, ISO | involved in, ISO
- Otud6a (OTU deubiquitinase 6A): involved in, IEA; ISO
- Tnfaip3 (TNF alpha induced protein 3): involved in, IEA; ISO
- Usp30 (ubiquitin specific peptidase 30): involved in, ISS; IEA; ISO
- Vcpip1 (valosin containing protein interacting protein 1): involved in, ISS; IEA; ISO
- Yod1 (YOD1 deubiquitinase): involved in, ISS; ISO

Genes annotated directly: involved in, ISO (5):
Otub2, Otud4, Otud7a, Otud7b, Usp37
